dynein complex binding
Sus scrofa, Gene Ontology annotations

Binding to a dynein complex, a protein complex that contains two or three dynein heavy chains and several light chains, and has microtubule motor activity.

Identifier: GO:0070840
Parent terms: is a protein-containing complex binding
Aspect: molecular function
Evidence codes: IBA biological aspect of ancestor; IEA electronic annotation; IPI physical interaction

Genes annotated directly (6):
- BICD1 (BICD cargo adaptor 1): enables, IEA; IBA
- BICD2 (BICD cargo adaptor 2): enables, IEA; IBA
- CENPF (centromere protein F): enables, IEA; IBA
- DCTN6 (dynactin subunit 6): enables, IBA; IEA
- DNAAF1 (dynein axonemal assembly factor 1): enables, IBA; IEA
- KASH5 (KASH domain containing 5): enables, IBA; IEA

Genes annotated directly: enables, IEA (9):
- PPP1R42 (protein phosphatase 1 regulatory subunit 42)
- HDAC6 (histone deacetylase 6)
- APC (APC regulator of WNT signaling pathway)
- SNCA (synuclein alpha)
- GPSM2 (G protein signaling modulator 2)
- PAFAH1B1 (platelet activating factor acetylhydrolase 1b regulatory subunit 1)
- DNAAF8 (dynein axonemal assembly factor 8)
- SMC3 (structural maintenance of chromosomes 3)
- NUMA1 (nuclear mitotic apparatus protein 1)

Complexes and other annotated entities (1):
- Dynactin complex: enables, IPI PMID:36071160
